Therapeutic Target Database, literature-reported target

Drugs by highest clinical status
Investigative: Lys[Z(NO2)]-Lys[Z(NO2)] (inhibitor); Lys[Z(NO2)]-Pro (inhibitor); [14C]GlySar (modulator); [11C]GlySar (modulator); [3H]GlySar (modulator)

Function: Proton-coupled intake of oligopeptides of 2 to 4 amino acids with a preference for dipeptides. Transports the dipeptide-like aminopeptidase inhibitor bestatin (By similarity). Can also transport the aminocephalosporin antibiotic cefadroxil (By similarity).
Synonyms: Peptide transporter 2; PEPT2; Oligopeptide transporter, kidney isoform; Kidney H(+)/peptide cotransporter
Gene: SLC15A2
Target: Solute carrier family 15 member 2 (SLC15A2)
